Organism: Homo sapiens
Source: miEAA, GO Annotations indirect mature

microRNAs (1346):
hsa-let-7a-2-3p, hsa-let-7a-3p, hsa-let-7a-5p, hsa-let-7b-3p, hsa-let-7b-5p, hsa-let-7c-5p, hsa-let-7d-5p, hsa-let-7e-5p, hsa-let-7f-1-3p, hsa-let-7f-2-3p, hsa-let-7f-5p, hsa-let-7g-3p, hsa-let-7g-5p, hsa-let-7i-5p, hsa-miR-1-3p, hsa-miR-100-5p, hsa-miR-101-3p, hsa-miR-101-5p, hsa-miR-103a-3p, hsa-miR-106a-3p, hsa-miR-106a-5p, hsa-miR-106b-5p, hsa-miR-107, hsa-miR-10a-3p, hsa-miR-10a-5p,
hsa-miR-10b-5p, hsa-miR-1178-3p, hsa-miR-1180-3p, hsa-miR-1180-5p, hsa-miR-1184, hsa-miR-1185-1-3p, hsa-miR-1185-2-3p, hsa-miR-1185-5p, hsa-miR-1193, hsa-miR-1199-3p, hsa-miR-1199-5p, hsa-miR-1202, hsa-miR-1203, hsa-miR-1205, hsa-miR-122-5p, hsa-miR-1224-3p, hsa-miR-1225-5p, hsa-miR-1226-3p, hsa-miR-1226-5p, hsa-miR-1228-3p, hsa-miR-1228-5p, hsa-miR-1229-3p, hsa-miR-122b-3p, hsa-miR-122b-5p, hsa-miR-1233-3p,
hsa-miR-1233-5p, hsa-miR-1234-3p, hsa-miR-1236-3p, hsa-miR-1237-3p, hsa-miR-1237-5p, hsa-miR-124-3p, hsa-miR-1245a, hsa-miR-1245b-3p, hsa-miR-1245b-5p, hsa-miR-1246, hsa-miR-1247-3p, hsa-miR-1247-5p, hsa-miR-1248, hsa-miR-1249-5p, hsa-miR-1250-3p, hsa-miR-1253, hsa-miR-1255a, hsa-miR-1255b-2-3p, hsa-miR-1255b-5p, hsa-miR-1256, hsa-miR-125a-3p, hsa-miR-125a-5p, hsa-miR-125b-5p, hsa-miR-126-3p, hsa-miR-126-5p,
hsa-miR-1260a, hsa-miR-1260b, hsa-miR-1262, hsa-miR-1265, hsa-miR-1266-3p, hsa-miR-1268a, hsa-miR-1268b, hsa-miR-127-3p, hsa-miR-1271-5p, hsa-miR-1272, hsa-miR-1273h-5p, hsa-miR-1275, hsa-miR-1277-5p, hsa-miR-1278, hsa-miR-128-3p, hsa-miR-1284, hsa-miR-1285-3p, hsa-miR-1287-3p, hsa-miR-1287-5p, hsa-miR-1289, hsa-miR-129-1-3p, hsa-miR-129-2-3p, hsa-miR-129-5p, hsa-miR-1292-3p, hsa-miR-1293,
hsa-miR-1294, hsa-miR-1295b-3p, hsa-miR-1295b-5p, hsa-miR-1296-3p, hsa-miR-1296-5p, hsa-miR-1297, hsa-miR-1298-3p, hsa-miR-1303, hsa-miR-1304-3p, hsa-miR-1305, hsa-miR-1307-3p, hsa-miR-130a-3p, hsa-miR-130b-3p, hsa-miR-130b-5p, hsa-miR-132-3p, hsa-miR-1321, hsa-miR-1323, hsa-miR-1324, hsa-miR-133a-3p, hsa-miR-133a-5p, hsa-miR-134-5p, hsa-miR-1343-5p, hsa-miR-135a-3p, hsa-miR-135b-3p, hsa-miR-135b-5p,
hsa-miR-136-3p, hsa-miR-136-5p, hsa-miR-137-3p, hsa-miR-138-2-3p, hsa-miR-138-5p, hsa-miR-139-3p, hsa-miR-139-5p, hsa-miR-140-3p, hsa-miR-140-5p, hsa-miR-141-3p, hsa-miR-141-5p, hsa-miR-142-3p, hsa-miR-143-3p, hsa-miR-143-5p, hsa-miR-144-3p, hsa-miR-145-5p, hsa-miR-1468-3p, hsa-miR-146a-3p, hsa-miR-146a-5p, hsa-miR-146b-5p, hsa-miR-148a-3p, hsa-miR-148b-3p, hsa-miR-149-3p, hsa-miR-149-5p, hsa-miR-150-5p,
hsa-miR-152-3p, hsa-miR-153-3p, hsa-miR-153-5p, hsa-miR-155-3p, hsa-miR-155-5p, hsa-miR-15a-5p, hsa-miR-15b-5p, hsa-miR-16-5p, hsa-miR-17-3p, hsa-miR-17-5p, hsa-miR-181a-2-3p, hsa-miR-181a-5p, hsa-miR-181b-5p, hsa-miR-181c-5p, hsa-miR-181d-5p, hsa-miR-182-5p, hsa-miR-1827, hsa-miR-183-3p, hsa-miR-183-5p, hsa-miR-185-3p, hsa-miR-185-5p, hsa-miR-186-3p, hsa-miR-186-5p, hsa-miR-188-3p, hsa-miR-188-5p,
hsa-miR-18a-3p, hsa-miR-18a-5p, hsa-miR-18b-5p, hsa-miR-1908-3p, hsa-miR-1908-5p, hsa-miR-190a-3p, hsa-miR-191-5p, hsa-miR-1910-3p, hsa-miR-1910-5p, hsa-miR-1912-3p, hsa-miR-1914-3p, hsa-miR-1914-5p, hsa-miR-1915-3p, hsa-miR-1915-5p, hsa-miR-192-3p, hsa-miR-192-5p, hsa-miR-193a-3p, hsa-miR-193a-5p, hsa-miR-193b-3p, hsa-miR-193b-5p, hsa-miR-194-3p, hsa-miR-195-5p, hsa-miR-196a-3p, hsa-miR-196a-5p, hsa-miR-196b-3p,
hsa-miR-196b-5p, hsa-miR-197-3p, hsa-miR-1972, hsa-miR-1973, hsa-miR-1976, hsa-miR-198, hsa-miR-199a-3p, hsa-miR-199a-5p, hsa-miR-199b-5p, hsa-miR-19a-3p, hsa-miR-19b-3p, hsa-miR-200a-3p, hsa-miR-200b-3p, hsa-miR-200c-3p, hsa-miR-202-3p, hsa-miR-203a-3p, hsa-miR-203a-5p, hsa-miR-204-3p, hsa-miR-204-5p, hsa-miR-205-3p, hsa-miR-205-5p, hsa-miR-206, hsa-miR-208a-3p, hsa-miR-208b-3p, hsa-miR-20a-3p,
hsa-miR-20a-5p, hsa-miR-20b-5p, hsa-miR-21-3p, hsa-miR-21-5p, hsa-miR-210-3p, hsa-miR-211-3p, hsa-miR-211-5p, hsa-miR-2110, hsa-miR-2113, hsa-miR-2114-5p, hsa-miR-2115-5p, hsa-miR-2116-3p, hsa-miR-2116-5p, hsa-miR-212-5p, hsa-miR-214-3p, hsa-miR-215-5p, hsa-miR-216a-3p, hsa-miR-216a-5p, hsa-miR-216b-5p, hsa-miR-217-5p, hsa-miR-218-1-3p, hsa-miR-218-2-3p, hsa-miR-218-5p, hsa-miR-219a-1-3p, hsa-miR-219b-3p,
hsa-miR-219b-5p, hsa-miR-22-3p, hsa-miR-22-5p, hsa-miR-221-3p, hsa-miR-221-5p, hsa-miR-222-3p, hsa-miR-223-3p, hsa-miR-223-5p, hsa-miR-224-3p, hsa-miR-224-5p, hsa-miR-2276-3p, hsa-miR-2276-5p, hsa-miR-2277-3p, hsa-miR-2278, hsa-miR-2355-3p, hsa-miR-2392, hsa-miR-23a-3p, hsa-miR-23a-5p, hsa-miR-23b-3p, hsa-miR-23b-5p, hsa-miR-24-3p, hsa-miR-2467-3p, hsa-miR-2467-5p, hsa-miR-25-3p, hsa-miR-2681-3p,
hsa-miR-2682-3p, hsa-miR-2682-5p, hsa-miR-26a-1-3p, hsa-miR-26a-5p, hsa-miR-26b-5p, hsa-miR-27a-3p, hsa-miR-27a-5p, hsa-miR-27b-3p, hsa-miR-2861, hsa-miR-296-3p, hsa-miR-296-5p, hsa-miR-297, hsa-miR-298, hsa-miR-299-3p, hsa-miR-29a-3p, hsa-miR-29a-5p, hsa-miR-29b-2-5p, hsa-miR-29b-3p, hsa-miR-29c-3p, hsa-miR-300, hsa-miR-301a-3p, hsa-miR-301a-5p, hsa-miR-301b-3p, hsa-miR-301b-5p, hsa-miR-302a-3p,
hsa-miR-302a-5p, hsa-miR-302b-3p, hsa-miR-302c-3p, hsa-miR-302c-5p, hsa-miR-302d-3p, hsa-miR-302e, hsa-miR-302f, hsa-miR-3064-3p, hsa-miR-3065-3p, hsa-miR-3074-5p, hsa-miR-30a-3p, hsa-miR-30a-5p, hsa-miR-30b-3p, hsa-miR-30b-5p, hsa-miR-30c-1-3p, hsa-miR-30c-2-3p, hsa-miR-30c-5p, hsa-miR-30d-3p, hsa-miR-30d-5p, hsa-miR-30e-3p, hsa-miR-30e-5p, hsa-miR-31-5p, hsa-miR-3116, hsa-miR-3120-3p, hsa-miR-3120-5p,
hsa-miR-3121-3p, hsa-miR-3121-5p, hsa-miR-3122, hsa-miR-3124-3p, hsa-miR-3125, hsa-miR-3126-5p, hsa-miR-3127-5p, hsa-miR-3130-5p, hsa-miR-3135b, hsa-miR-3140-3p, hsa-miR-3142, hsa-miR-3145-5p, hsa-miR-3150a-3p, hsa-miR-3150b-3p, hsa-miR-3151-5p, hsa-miR-3152-5p, hsa-miR-3153, hsa-miR-3155a, hsa-miR-3155b, hsa-miR-3157-3p, hsa-miR-3157-5p, hsa-miR-3158-5p, hsa-miR-3161, hsa-miR-3162-5p, hsa-miR-3163,
hsa-miR-3165, hsa-miR-3166, hsa-miR-3170, hsa-miR-3171, hsa-miR-3175, hsa-miR-3177-5p, hsa-miR-3179, hsa-miR-3180-5p, hsa-miR-3182, hsa-miR-3183, hsa-miR-3184-5p, hsa-miR-3185, hsa-miR-3186-5p, hsa-miR-3187-3p, hsa-miR-3187-5p, hsa-miR-3188, hsa-miR-3190-5p, hsa-miR-3192-5p, hsa-miR-3194-3p, hsa-miR-3194-5p, hsa-miR-3197, hsa-miR-3199, hsa-miR-32-5p, hsa-miR-3202, hsa-miR-320a-3p,
hsa-miR-320c, hsa-miR-323b-5p, hsa-miR-324-3p, hsa-miR-324-5p, hsa-miR-326, hsa-miR-328-3p, hsa-miR-328-5p, hsa-miR-329-3p, hsa-miR-329-5p, hsa-miR-330-5p, hsa-miR-331-3p, hsa-miR-331-5p, hsa-miR-335-3p, hsa-miR-335-5p, hsa-miR-337-3p, hsa-miR-338-3p, hsa-miR-339-5p, hsa-miR-33a-3p, hsa-miR-33b-3p, hsa-miR-340-3p, hsa-miR-340-5p, hsa-miR-342-3p, hsa-miR-342-5p, hsa-miR-346, hsa-miR-34a-5p,
hsa-miR-34b-3p, hsa-miR-34b-5p, hsa-miR-34c-5p, hsa-miR-3529-3p, hsa-miR-3605-5p, hsa-miR-3606-3p, hsa-miR-3606-5p, hsa-miR-3609, hsa-miR-361-3p, hsa-miR-361-5p, hsa-miR-3612, hsa-miR-3613-3p, hsa-miR-3613-5p, hsa-miR-3614-5p, hsa-miR-3616-5p, hsa-miR-362-3p, hsa-miR-3620-3p, hsa-miR-3622b-5p, hsa-miR-363-3p, hsa-miR-363-5p, hsa-miR-3646, hsa-miR-3652, hsa-miR-3659, hsa-miR-365a-5p, hsa-miR-365b-5p,
hsa-miR-3662, hsa-miR-3663-5p, hsa-miR-3664-5p, hsa-miR-3665, hsa-miR-3666, hsa-miR-3667-3p, hsa-miR-3667-5p, hsa-miR-367-3p, hsa-miR-367-5p, hsa-miR-3672, hsa-miR-3679-3p, hsa-miR-3679-5p, hsa-miR-3680-3p, hsa-miR-3681-3p, hsa-miR-3682-3p, hsa-miR-3688-3p, hsa-miR-3688-5p, hsa-miR-3689a-3p, hsa-miR-3689b-3p, hsa-miR-3689c, hsa-miR-3689d, hsa-miR-369-3p, hsa-miR-3690, hsa-miR-3691-3p, hsa-miR-3692-3p,
hsa-miR-3692-5p, hsa-miR-370-3p, hsa-miR-3714, hsa-miR-371a-5p, hsa-miR-371b-3p, hsa-miR-371b-5p, hsa-miR-372-3p, hsa-miR-372-5p, hsa-miR-373-3p, hsa-miR-373-5p, hsa-miR-374a-5p, hsa-miR-374b-5p, hsa-miR-375-3p, hsa-miR-377-3p, hsa-miR-377-5p, hsa-miR-378a-5p, hsa-miR-378g, hsa-miR-381-3p, hsa-miR-383-3p, hsa-miR-3909, hsa-miR-3910, hsa-miR-3913-5p, hsa-miR-3915, hsa-miR-3916, hsa-miR-3919,
hsa-miR-3921, hsa-miR-3922-5p, hsa-miR-3924, hsa-miR-3926, hsa-miR-3928-3p, hsa-miR-3929, hsa-miR-3940-5p, hsa-miR-3941, hsa-miR-3942-3p, hsa-miR-3942-5p, hsa-miR-3972, hsa-miR-3973, hsa-miR-3974, hsa-miR-3975, hsa-miR-3976, hsa-miR-409-3p, hsa-miR-409-5p, hsa-miR-410-3p, hsa-miR-410-5p, hsa-miR-411-5p, hsa-miR-412-3p, hsa-miR-421, hsa-miR-423-5p, hsa-miR-424-5p, hsa-miR-425-5p,
hsa-miR-4252, hsa-miR-4255, hsa-miR-4257, hsa-miR-4258, hsa-miR-4264, hsa-miR-4267, hsa-miR-4268, hsa-miR-4269, hsa-miR-4270, hsa-miR-4271, hsa-miR-4273, hsa-miR-4276, hsa-miR-4277, hsa-miR-4278, hsa-miR-4279, hsa-miR-4280, hsa-miR-4284, hsa-miR-4286, hsa-miR-4287, hsa-miR-429, hsa-miR-4290, hsa-miR-4292, hsa-miR-4293, hsa-miR-4295, hsa-miR-4297,
hsa-miR-4299, hsa-miR-4300, hsa-miR-4301, hsa-miR-4302, hsa-miR-4306, hsa-miR-4308, hsa-miR-431-5p, hsa-miR-4314, hsa-miR-4315, hsa-miR-4316, hsa-miR-4318, hsa-miR-432-3p, hsa-miR-4320, hsa-miR-4323, hsa-miR-4325, hsa-miR-4326, hsa-miR-4328, hsa-miR-433-5p, hsa-miR-4330, hsa-miR-4418, hsa-miR-4421, hsa-miR-4423-3p, hsa-miR-4423-5p, hsa-miR-4426, hsa-miR-4427,
hsa-miR-4428, hsa-miR-4430, hsa-miR-4432, hsa-miR-4433a-3p, hsa-miR-4433a-5p, hsa-miR-4433b-5p, hsa-miR-4434, hsa-miR-4435, hsa-miR-4436b-5p, hsa-miR-4438, hsa-miR-4441, hsa-miR-4443, hsa-miR-4445-3p, hsa-miR-4446-5p, hsa-miR-4447, hsa-miR-4450, hsa-miR-4452, hsa-miR-4458, hsa-miR-4463, hsa-miR-4464, hsa-miR-4465, hsa-miR-4466, hsa-miR-4467, hsa-miR-4468, hsa-miR-4469,
hsa-miR-4470, hsa-miR-4471, hsa-miR-4472, hsa-miR-4473, hsa-miR-4475, hsa-miR-4477a, hsa-miR-4478, hsa-miR-448, hsa-miR-4480, hsa-miR-4481, hsa-miR-4482-5p, hsa-miR-4483, hsa-miR-4486, hsa-miR-4487, hsa-miR-4488, hsa-miR-4491, hsa-miR-4492, hsa-miR-4493, hsa-miR-4494, hsa-miR-4495, hsa-miR-4498, hsa-miR-449a, hsa-miR-449b-5p, hsa-miR-449c-5p, hsa-miR-4500,
hsa-miR-4501, hsa-miR-4503, hsa-miR-4505, hsa-miR-4506, hsa-miR-4507, hsa-miR-4508, hsa-miR-450a-1-3p, hsa-miR-450b-5p, hsa-miR-4510, hsa-miR-4514, hsa-miR-4516, hsa-miR-4517, hsa-miR-4519, hsa-miR-451b, hsa-miR-452-3p, hsa-miR-4521, hsa-miR-4522, hsa-miR-4524a-3p, hsa-miR-4524b-3p, hsa-miR-4525, hsa-miR-4528, hsa-miR-4533, hsa-miR-4534, hsa-miR-4537, hsa-miR-454-3p,
hsa-miR-454-5p, hsa-miR-455-3p, hsa-miR-4632-3p, hsa-miR-4635, hsa-miR-4638-5p, hsa-miR-4639-3p, hsa-miR-4640-5p, hsa-miR-4642, hsa-miR-4643, hsa-miR-4644, hsa-miR-4645-3p, hsa-miR-4645-5p, hsa-miR-4646-3p, hsa-miR-4646-5p, hsa-miR-4647, hsa-miR-4649-3p, hsa-miR-4649-5p, hsa-miR-4651, hsa-miR-4652-3p, hsa-miR-4653-5p, hsa-miR-4657, hsa-miR-4659a-3p, hsa-miR-4659b-3p, hsa-miR-466, hsa-miR-4661-3p,
hsa-miR-4662a-5p, hsa-miR-4662b, hsa-miR-4663, hsa-miR-4664-5p, hsa-miR-4665-5p, hsa-miR-4666a-3p, hsa-miR-4667-3p, hsa-miR-4667-5p, hsa-miR-4668-5p, hsa-miR-4670-3p, hsa-miR-4671-3p, hsa-miR-4672, hsa-miR-4673, hsa-miR-4676-5p, hsa-miR-4677-3p, hsa-miR-4677-5p, hsa-miR-4678, hsa-miR-4679, hsa-miR-4680-3p, hsa-miR-4680-5p, hsa-miR-4684-3p, hsa-miR-4684-5p, hsa-miR-4685-3p, hsa-miR-4685-5p, hsa-miR-4691-3p,
hsa-miR-4691-5p, hsa-miR-4692, hsa-miR-4693-3p, hsa-miR-4693-5p, hsa-miR-4695-3p, hsa-miR-4695-5p, hsa-miR-4696, hsa-miR-4697-3p, hsa-miR-4697-5p, hsa-miR-4698, hsa-miR-4699-3p, hsa-miR-4700-5p, hsa-miR-4701-3p, hsa-miR-4701-5p, hsa-miR-4703-5p, hsa-miR-4706, hsa-miR-4707-3p, hsa-miR-4707-5p, hsa-miR-4708-3p, hsa-miR-4709-3p, hsa-miR-4711-3p, hsa-miR-4713-5p, hsa-miR-4714-3p, hsa-miR-4714-5p, hsa-miR-4715-3p,
hsa-miR-4716-3p, hsa-miR-4716-5p, hsa-miR-4719, hsa-miR-4720-5p, hsa-miR-4722-3p, hsa-miR-4722-5p, hsa-miR-4723-3p, hsa-miR-4723-5p, hsa-miR-4725-3p, hsa-miR-4725-5p, hsa-miR-4726-3p, hsa-miR-4726-5p, hsa-miR-4728-3p, hsa-miR-4728-5p, hsa-miR-4729, hsa-miR-4731-3p, hsa-miR-4731-5p, hsa-miR-4732-3p, hsa-miR-4733-3p, hsa-miR-4733-5p, hsa-miR-4735-3p, hsa-miR-4735-5p, hsa-miR-4736, hsa-miR-4739, hsa-miR-4742-5p,
hsa-miR-4743-3p, hsa-miR-4745-5p, hsa-miR-4747-3p, hsa-miR-4747-5p, hsa-miR-4748, hsa-miR-4749-3p, hsa-miR-4749-5p, hsa-miR-4750-3p, hsa-miR-4751, hsa-miR-4753-3p, hsa-miR-4755-3p, hsa-miR-4755-5p, hsa-miR-4756-3p, hsa-miR-4756-5p, hsa-miR-4757-5p, hsa-miR-4758-3p, hsa-miR-4760-3p, hsa-miR-4761-5p, hsa-miR-4763-5p, hsa-miR-4764-5p, hsa-miR-4767, hsa-miR-4768-3p, hsa-miR-4768-5p, hsa-miR-4769-3p, hsa-miR-4774-3p,
hsa-miR-4774-5p, hsa-miR-4775, hsa-miR-4776-3p, hsa-miR-4777-3p, hsa-miR-4778-3p, hsa-miR-4781-3p, hsa-miR-4781-5p, hsa-miR-4784, hsa-miR-4786-5p, hsa-miR-4789-3p, hsa-miR-4789-5p, hsa-miR-4790-3p, hsa-miR-4790-5p, hsa-miR-4793-3p, hsa-miR-4795-3p, hsa-miR-4795-5p, hsa-miR-4796-3p, hsa-miR-4797-3p, hsa-miR-4797-5p, hsa-miR-4798-3p, hsa-miR-4799-3p, hsa-miR-4799-5p, hsa-miR-4801, hsa-miR-4802-5p, hsa-miR-4803,
hsa-miR-483-3p, hsa-miR-483-5p, hsa-miR-484, hsa-miR-485-5p, hsa-miR-486-3p, hsa-miR-486-5p, hsa-miR-487a-5p, hsa-miR-487b-3p, hsa-miR-487b-5p, hsa-miR-488-3p, hsa-miR-488-5p, hsa-miR-490-5p, hsa-miR-491-3p, hsa-miR-491-5p, hsa-miR-493-5p, hsa-miR-494-3p, hsa-miR-494-5p, hsa-miR-495-3p, hsa-miR-497-5p, hsa-miR-498-5p, hsa-miR-499a-5p, hsa-miR-5000-5p, hsa-miR-5001-3p, hsa-miR-5001-5p, hsa-miR-5002-5p,
hsa-miR-5004-3p, hsa-miR-5006-3p, hsa-miR-5007-3p, hsa-miR-500a-5p, hsa-miR-500b-3p, hsa-miR-501-5p, hsa-miR-5010-3p, hsa-miR-5010-5p, hsa-miR-5011-5p, hsa-miR-502-5p, hsa-miR-503-5p, hsa-miR-504-3p, hsa-miR-504-5p, hsa-miR-505-3p, hsa-miR-506-3p, hsa-miR-506-5p, hsa-miR-507, hsa-miR-508-5p, hsa-miR-5088-3p, hsa-miR-5088-5p, hsa-miR-5089-3p, hsa-miR-5089-5p, hsa-miR-509-3-5p, hsa-miR-509-3p, hsa-miR-509-5p,
hsa-miR-5090, hsa-miR-5093, hsa-miR-5094, hsa-miR-510-3p, hsa-miR-511-3p, hsa-miR-512-3p, hsa-miR-513a-3p, hsa-miR-513a-5p, hsa-miR-513b-5p, hsa-miR-513c-3p, hsa-miR-513c-5p, hsa-miR-514a-5p, hsa-miR-514b-5p, hsa-miR-515-3p, hsa-miR-515-5p, hsa-miR-516a-3p, hsa-miR-516b-3p, hsa-miR-5186, hsa-miR-5187-3p, hsa-miR-5187-5p, hsa-miR-5189-3p, hsa-miR-5189-5p, hsa-miR-518a-5p, hsa-miR-5190, hsa-miR-5192,
hsa-miR-5193, hsa-miR-5194, hsa-miR-5196-5p, hsa-miR-5197-5p, hsa-miR-519a-3p, hsa-miR-519b-3p, hsa-miR-519c-3p, hsa-miR-519d-3p, hsa-miR-519d-5p, hsa-miR-519e-3p, hsa-miR-519e-5p, hsa-miR-520a-3p, hsa-miR-520a-5p, hsa-miR-520b-3p, hsa-miR-520c-3p, hsa-miR-520d-3p, hsa-miR-520e-3p, hsa-miR-520f-3p, hsa-miR-520g-3p, hsa-miR-520h, hsa-miR-522-3p, hsa-miR-525-5p, hsa-miR-526b-3p, hsa-miR-526b-5p, hsa-miR-527,
hsa-miR-532-3p, hsa-miR-541-3p, hsa-miR-541-5p, hsa-miR-542-3p, hsa-miR-548aa, hsa-miR-548ac, hsa-miR-548ae-3p, hsa-miR-548ag, hsa-miR-548ah-3p, hsa-miR-548ah-5p, hsa-miR-548ai, hsa-miR-548aj-3p, hsa-miR-548aj-5p, hsa-miR-548al, hsa-miR-548am-3p, hsa-miR-548an, hsa-miR-548ao-3p, hsa-miR-548ap-3p, hsa-miR-548aq-3p, hsa-miR-548as-3p, hsa-miR-548at-5p, hsa-miR-548au-3p, hsa-miR-548aw, hsa-miR-548az-5p, hsa-miR-548ba,
hsa-miR-548bb-3p, hsa-miR-548c-3p, hsa-miR-548d-3p, hsa-miR-548e-5p, hsa-miR-548f-5p, hsa-miR-548g-5p, hsa-miR-548h-3p, hsa-miR-548j-3p, hsa-miR-548m, hsa-miR-548n, hsa-miR-548o-3p, hsa-miR-548p, hsa-miR-548s, hsa-miR-548t-3p, hsa-miR-548t-5p, hsa-miR-548u, hsa-miR-548x-3p, hsa-miR-548x-5p, hsa-miR-548z, hsa-miR-550b-3p, hsa-miR-551b-5p, hsa-miR-552-3p, hsa-miR-556-3p, hsa-miR-557, hsa-miR-5571-3p,
hsa-miR-5571-5p, hsa-miR-5579-5p, hsa-miR-5580-3p, hsa-miR-5581-5p, hsa-miR-5582-3p, hsa-miR-5582-5p, hsa-miR-5583-3p, hsa-miR-5584-3p, hsa-miR-5585-3p, hsa-miR-5586-3p, hsa-miR-5587-3p, hsa-miR-5587-5p, hsa-miR-5588-3p, hsa-miR-5588-5p, hsa-miR-5589-5p, hsa-miR-559, hsa-miR-5591-5p, hsa-miR-561-3p, hsa-miR-561-5p, hsa-miR-567, hsa-miR-5680, hsa-miR-5681a, hsa-miR-5683, hsa-miR-5687, hsa-miR-5692a,
hsa-miR-5692b, hsa-miR-5692c, hsa-miR-5693, hsa-miR-5695, hsa-miR-5697, hsa-miR-5698, hsa-miR-5699-3p, hsa-miR-570-5p, hsa-miR-5702, hsa-miR-5703, hsa-miR-571, hsa-miR-573, hsa-miR-574-3p, hsa-miR-574-5p, hsa-miR-575, hsa-miR-577, hsa-miR-5787, hsa-miR-580-5p, hsa-miR-582-3p, hsa-miR-584-3p, hsa-miR-584-5p, hsa-miR-585-3p, hsa-miR-588, hsa-miR-589-3p, hsa-miR-590-3p,
hsa-miR-592, hsa-miR-593-3p, hsa-miR-593-5p, hsa-miR-599, hsa-miR-600, hsa-miR-603, hsa-miR-605-3p, hsa-miR-605-5p, hsa-miR-607, hsa-miR-6072, hsa-miR-6073, hsa-miR-6074, hsa-miR-6075, hsa-miR-6077, hsa-miR-6079, hsa-miR-608, hsa-miR-6083, hsa-miR-6086, hsa-miR-6089, hsa-miR-6090, hsa-miR-612, hsa-miR-6126, hsa-miR-6127, hsa-miR-6129, hsa-miR-613,
hsa-miR-6130, hsa-miR-6131, hsa-miR-6133, hsa-miR-6134, hsa-miR-615-3p, hsa-miR-616-5p, hsa-miR-6165, hsa-miR-618, hsa-miR-619-3p, hsa-miR-619-5p, hsa-miR-625-5p, hsa-miR-626, hsa-miR-627-3p, hsa-miR-629-3p, hsa-miR-636, hsa-miR-640, hsa-miR-642a-5p, hsa-miR-644a, hsa-miR-648, hsa-miR-6499-3p, hsa-miR-650, hsa-miR-6500-3p, hsa-miR-6501-3p, hsa-miR-6501-5p, hsa-miR-6504-3p,
hsa-miR-6506-5p, hsa-miR-6507-3p, hsa-miR-6507-5p, hsa-miR-6508-3p, hsa-miR-6509-3p, hsa-miR-651-3p, hsa-miR-6510-3p, hsa-miR-6510-5p, hsa-miR-6511a-5p, hsa-miR-6512-3p, hsa-miR-6512-5p, hsa-miR-6513-3p, hsa-miR-6513-5p, hsa-miR-6514-3p, hsa-miR-6515-3p, hsa-miR-6516-5p, hsa-miR-652-3p, hsa-miR-653-5p, hsa-miR-654-3p, hsa-miR-654-5p, hsa-miR-655-5p, hsa-miR-656-3p, hsa-miR-656-5p, hsa-miR-659-3p, hsa-miR-660-3p,
hsa-miR-661, hsa-miR-663a, hsa-miR-663b, hsa-miR-665, hsa-miR-670-3p, hsa-miR-6715a-3p, hsa-miR-6715b-5p, hsa-miR-6716-5p, hsa-miR-6720-5p, hsa-miR-6721-5p, hsa-miR-6722-5p, hsa-miR-6726-5p, hsa-miR-6727-3p, hsa-miR-6727-5p, hsa-miR-6729-5p, hsa-miR-6730-3p, hsa-miR-6730-5p, hsa-miR-6731-5p, hsa-miR-6732-3p, hsa-miR-6732-5p, hsa-miR-6733-5p, hsa-miR-6734-3p, hsa-miR-6734-5p, hsa-miR-6736-3p, hsa-miR-6736-5p,
hsa-miR-6738-5p, hsa-miR-6739-3p, hsa-miR-6739-5p, hsa-miR-6741-3p, hsa-miR-6742-3p, hsa-miR-6742-5p, hsa-miR-6744-3p, hsa-miR-6744-5p, hsa-miR-6745, hsa-miR-6746-3p, hsa-miR-6747-3p, hsa-miR-6748-3p, hsa-miR-6748-5p, hsa-miR-6749-3p, hsa-miR-675-5p, hsa-miR-6750-5p, hsa-miR-6751-3p, hsa-miR-6751-5p, hsa-miR-6752-3p, hsa-miR-6752-5p, hsa-miR-6754-3p, hsa-miR-6754-5p, hsa-miR-6755-5p, hsa-miR-6756-5p, hsa-miR-6757-3p,
hsa-miR-6758-5p, hsa-miR-6759-5p, hsa-miR-676-3p, hsa-miR-676-5p, hsa-miR-6760-5p, hsa-miR-6763-3p, hsa-miR-6763-5p, hsa-miR-6764-5p, hsa-miR-6765-5p, hsa-miR-6766-5p, hsa-miR-6768-3p, hsa-miR-6769b-3p, hsa-miR-6770-3p, hsa-miR-6770-5p, hsa-miR-6771-3p, hsa-miR-6775-5p, hsa-miR-6776-5p, hsa-miR-6777-3p, hsa-miR-6778-3p, hsa-miR-6778-5p, hsa-miR-6779-5p, hsa-miR-6780a-5p, hsa-miR-6780b-5p, hsa-miR-6781-3p, hsa-miR-6782-3p,
hsa-miR-6782-5p, hsa-miR-6783-5p, hsa-miR-6785-5p, hsa-miR-6786-5p, hsa-miR-6787-3p, hsa-miR-6787-5p, hsa-miR-6788-5p, hsa-miR-6789-3p, hsa-miR-6790-3p, hsa-miR-6791-3p, hsa-miR-6791-5p, hsa-miR-6792-3p, hsa-miR-6792-5p, hsa-miR-6793-5p, hsa-miR-6794-3p, hsa-miR-6794-5p, hsa-miR-6795-5p, hsa-miR-6796-3p, hsa-miR-6796-5p, hsa-miR-6797-5p, hsa-miR-6798-5p, hsa-miR-6799-5p, hsa-miR-6800-5p, hsa-miR-6801-3p, hsa-miR-6801-5p,
hsa-miR-6803-3p, hsa-miR-6803-5p, hsa-miR-6804-5p, hsa-miR-6805-5p, hsa-miR-6807-5p, hsa-miR-6808-5p, hsa-miR-6809-3p, hsa-miR-6809-5p, hsa-miR-6810-3p, hsa-miR-6813-3p, hsa-miR-6814-5p, hsa-miR-6815-5p, hsa-miR-6817-3p, hsa-miR-6817-5p, hsa-miR-6818-3p, hsa-miR-6819-3p, hsa-miR-6820-5p, hsa-miR-6821-3p, hsa-miR-6822-5p, hsa-miR-6824-5p, hsa-miR-6825-5p, hsa-miR-6826-3p, hsa-miR-6827-3p, hsa-miR-6827-5p, hsa-miR-6828-5p,
hsa-miR-6829-3p, hsa-miR-6829-5p, hsa-miR-6830-5p, hsa-miR-6832-3p, hsa-miR-6832-5p, hsa-miR-6833-3p, hsa-miR-6834-5p, hsa-miR-6835-3p, hsa-miR-6835-5p, hsa-miR-6836-3p, hsa-miR-6837-3p, hsa-miR-6837-5p, hsa-miR-6838-3p, hsa-miR-6838-5p, hsa-miR-6840-3p, hsa-miR-6841-3p, hsa-miR-6842-5p, hsa-miR-6843-3p, hsa-miR-6845-3p, hsa-miR-6846-5p, hsa-miR-6847-5p, hsa-miR-6848-3p, hsa-miR-6848-5p, hsa-miR-6849-3p, hsa-miR-6851-5p,
hsa-miR-6852-3p, hsa-miR-6852-5p, hsa-miR-6853-5p, hsa-miR-6855-5p, hsa-miR-6856-3p, hsa-miR-6856-5p, hsa-miR-6857-5p, hsa-miR-6858-3p, hsa-miR-6859-5p, hsa-miR-6860, hsa-miR-6864-3p, hsa-miR-6864-5p, hsa-miR-6865-3p, hsa-miR-6865-5p, hsa-miR-6866-3p, hsa-miR-6867-3p, hsa-miR-6867-5p, hsa-miR-6868-3p, hsa-miR-6868-5p, hsa-miR-6870-3p, hsa-miR-6870-5p, hsa-miR-6871-5p, hsa-miR-6872-3p, hsa-miR-6873-3p, hsa-miR-6875-5p,
hsa-miR-6876-3p, hsa-miR-6877-3p, hsa-miR-6878-3p, hsa-miR-6878-5p, hsa-miR-6880-5p, hsa-miR-6881-3p, hsa-miR-6882-3p, hsa-miR-6882-5p, hsa-miR-6883-3p, hsa-miR-6883-5p, hsa-miR-6884-5p, hsa-miR-6885-5p, hsa-miR-6886-3p, hsa-miR-6887-3p, hsa-miR-6887-5p, hsa-miR-6888-3p, hsa-miR-6890-3p, hsa-miR-6890-5p, hsa-miR-6891-3p, hsa-miR-6892-3p, hsa-miR-6893-3p, hsa-miR-6893-5p, hsa-miR-6894-3p, hsa-miR-6894-5p, hsa-miR-6895-3p,
hsa-miR-6895-5p, hsa-miR-7-1-3p, hsa-miR-7-2-3p, hsa-miR-7-5p, hsa-miR-708-3p, hsa-miR-708-5p, hsa-miR-7106-5p, hsa-miR-7107-5p, hsa-miR-7108-5p, hsa-miR-7109-5p, hsa-miR-7110-3p, hsa-miR-7110-5p, hsa-miR-7111-3p, hsa-miR-7111-5p, hsa-miR-7112-5p, hsa-miR-7113-3p, hsa-miR-7113-5p, hsa-miR-7114-3p, hsa-miR-7151-3p, hsa-miR-7152-3p, hsa-miR-7152-5p, hsa-miR-7153-5p, hsa-miR-7154-3p, hsa-miR-7156-3p, hsa-miR-7156-5p,
hsa-miR-7160-5p, hsa-miR-7161-5p, hsa-miR-7162-3p, hsa-miR-7162-5p, hsa-miR-744-3p, hsa-miR-744-5p, hsa-miR-7515, hsa-miR-758-5p, hsa-miR-759, hsa-miR-762, hsa-miR-765, hsa-miR-766-3p, hsa-miR-766-5p, hsa-miR-769-5p, hsa-miR-7703, hsa-miR-7844-5p, hsa-miR-7845-5p, hsa-miR-7847-3p, hsa-miR-7849-3p, hsa-miR-7850-5p, hsa-miR-7851-3p, hsa-miR-7977, hsa-miR-8052, hsa-miR-8055, hsa-miR-8057,
hsa-miR-8059, hsa-miR-8062, hsa-miR-8063, hsa-miR-8064, hsa-miR-8066, hsa-miR-8071, hsa-miR-8073, hsa-miR-8077, hsa-miR-8079, hsa-miR-8081, hsa-miR-8082, hsa-miR-8084, hsa-miR-8085, hsa-miR-8089, hsa-miR-8485, hsa-miR-873-5p, hsa-miR-874-3p, hsa-miR-877-3p, hsa-miR-877-5p, hsa-miR-885-3p, hsa-miR-887-5p, hsa-miR-888-3p, hsa-miR-889-3p, hsa-miR-892a, hsa-miR-9-3p,
hsa-miR-9-5p, hsa-miR-920, hsa-miR-92a-2-5p, hsa-miR-92a-3p, hsa-miR-92b-3p, hsa-miR-92b-5p, hsa-miR-93-3p, hsa-miR-93-5p, hsa-miR-938, hsa-miR-939-3p, hsa-miR-939-5p, hsa-miR-940, hsa-miR-942-5p, hsa-miR-944, hsa-miR-95-5p, hsa-miR-9500, hsa-miR-96-5p, hsa-miR-98-3p, hsa-miR-98-5p, hsa-miR-99a-5p, hsa-miR-99b-3p

microRNA set: positive regulation of GTPase activity (GO:0043547)
